Organism: Homo sapiens
Source: Harmonizome dataset JASPAR Predicted Human Transcription Factor Targets 2025
Set type: transcription factor
Association: target gene-transcription factor associations predicted using known transcription factor binding site motifs
Measurement: association by computational motif search

Genes (2499):
H4C15 CT45A8 ISY1-RAB43 NCK2 CT45A7 DCLRE1B KRTAP20-2 CT45A10 DMTF1 VAMP7 COQ8A PPAN-P2RY11 OGFOD1 NXT2 ASPHD2 ANKRD37 H2BC4 TBC1D22A BAG4 KRTAP5-11 DDOST SRBD1 KLF18 OR9K2 MTMR9
MED12 H2BC12 PGGT1B PCDH12 BLTP1 EPN1 PTER ADPRS PSKH2 SMC3 DGKA STX4 SNRNP27 ARPC4-TTLL3 MINDY3 LIMS3 CD163L1 FPGT-TNNI3K ZNF547 UTP3 GET1 CPEB3 ZNF646 ZNF668 MRPS34
SLC39A13-AS1 GLYAT SLC38A1 STOML2 SLC25A21 ELAC2 LMNB2 COPS3 FMO4 PPIC SPNS1 EMB SOCS4 GNA12 BRIP1 MAGOHB CLEC4A STEAP4 LSM1 OR52A1 STEEP1 NOL6 RNFT2 OR2B6 ASB15
RXFP2 VPS53 PCDHB11 CXCL10 SPATA9 SRI CDK16 ERBB2 SLF1 SF3B4 SINHCAF METTL17 DYNLRB2 HOMER2 RAMAC MFAP1 AP3S1 ATG12 HSPA4 SMIM26 TTF1 DPM1 MOCS3 YDJC NT5C1B-RDH14
AKAP17A THADA METTL14 AREG BMP4 LINC02762 ZNF483 ATP5PD OR2G6 OAZ1 CHAD CHCHD5 CMC4 TBC1D15 PIGT RSL24D1 ZNF235 ATP13A4 NFS1 ROMO1 MCTS2 IMMT COX5B MPZL3 CD2AP
TADA3 PIK3C3 UNC45A TAX1BP1 HMMR NUDCD2 DLC1 TMF1 NPEPPS NHP2 TMEM161B SUPT6H TMEM252 OLR1 POP5 OLIG2 ZNF101 SPINK5 CHEK2 VIPAS39 OR13G1 CLDN20 TRIM6-TRIM34 TRIP10 DDX56
LGMN IL17RA RLIM OR2A14 POLG2 TRMT112 PRDX5 PHB2 EMG1 HNRNPH2 VTA1 EAF1 HOOK3 ASCL1 KRT18 OR51V1 TOMM6 SERPINI2 ZNF79 CLHC1 AZIN2 ZP2 CYB5R4 KBTBD11 SPATA6
RAD18 TRAM1L1 UBE3D KRTAP26-1 DCPS MARCHF5 LRRC37A3 SYNGAP1 PCP4L1 INTS4 CCNT2 DSPP DEFB105B ATMIN PMEPA1 SIRPB1 AOAH SNRPG IL5 NEK4 RBM28 OXLD1 CCDC137 GOSR1 CHCHD2
MRPL16 H3C7 FEN1 HIPK1 REPIN1 CRLF2 NKAP GSTM5 SUGT1 SPTLC2 DGUOK SHKBP1 ZNF384 ZNF22 BTBD8 AAMP AGBL2 SLC6A1 SLC25A38 RPL29 OR51I2 HCCS NUDT21 FZD6 NEDD9
CHGA AGGF1 DDX18 LGALS12 FGF13 GPRC5D BARD1 RAD52 NAT8 CDCA3 DDX50 TMEM225 GKN1 REXO1 OCEL1 R3HCC1L SCO1 TVP23C-CDRT4 FBXO4 ETFB LSG1 DHX38 CD200R1 SOWAHC SEPTIN10
NRDE2 SMARCAD1 ZKSCAN2 CCT4 BBIP1 CDKL3 COX17 RCAN1 KCNJ13 SND1 GPATCH2L GOLT1B RECQL ZNF334 SLC25A34 ITPKB SLC25A16 CLTC METTL6 SASH3 GLIPR1L1 NUP62CL PCDHB15 RNASE3 ZMAT4
PMF1-BGLAP AIG1 RLBP1 PCDHA10 CLCN2 HMGXB3 CYSLTR1 CCL20 KRTAP11-1 DPP6 GSTA3 PDE8B DHDDS OR11H7 ZKSCAN5 AK4 SERF2 PELI2 TPT1 MOGAT2 TICAM1 XIAP LELP1 LIF RIPK2
NANOS2 ESRP2 HERPUD2 MTRF1L TIA1 STAU1 SV2A ZCCHC10 NMUR2 PTP4A1 SPATC1 RAD17 POTEF POTEB3 TBXT OR10A7 GNPDA1 METTL18 SLC12A2 SPINK7 CYP7B1 NAA60 UTS2 KRTAP22-2 FOXK1
OR2L2 COL4A2 SUCLG1 METTL21C CCDC14 CEP70 EEF2K TRMT6 UBASH3B CT45A5 PF4 MCM5 COMMD3-BMI1 RNF111 ZIM3 RCE1 LOC101928965 SLC13A1 MYH15 PLPP6 FAAP100 FAM216B FAM111A MGAT5 DPP9
FMR1NB TCEAL8 DHFR2 VPS52 RPS18 SLC48A1 ZNF541 OSGEPL1 UGGT1 ABCB1 MED27 FKBP2 KRTAP13-3 LIPT2-AS1 ZNF518A HEXA DMAP1 GRPEL2 XRCC4 TMEM167A RPL27A TRIM66 CXCL8 SOX30 JSRP1
ANKH EHD1 KCNG4 EXD2 SNX16 PYCR2 MTG1 RPS6 OR4P4 HJV SNX14 PARS2 SIRT5 ZNF778 SUPT4H1 UBXN6 EFCAB6 FBXO8 CLEC2A INTS6 PAFAH1B2 MACIR DDX27 RNASE6 TMEM186
RNF185 FRG2C CXCL13 OR1L3 MICAL1 LHFPL2 SLC1A4 EIF2S2 CFAP298 CFAP298-TCP10L CHMP4B CCDC97 PTRH2 KIAA0825 SDF2 DRAM2 ZFP3 MPLKIP FBXL5 TXN2 NR1D1 FURIN KCNMB3 DEFB119 TAF1A
WDR76 MTRFR ASPSCR1 SH3BGRL H2AC12 RNASE2 PRKAB1 KRTAP3-3 SRFBP1 CARNMT1 ADCYAP1 SMR3B CCM2 FAM114A2 MFAP3 ETS1 TVP23B HSCB ARL10 CTNNA3 COX10 MLIP PDCD11 ATP5MK MACROH2A1
BICDL1 LRRC17 TARBP2 BDH2 TTR BZW2 ANKDD1B OR51L1 NBPF12 ITGA2B CCL16 DNAJC12 NOP53 GNAT2 F9 NUBP2 OST4 STAM2 CUL4B MINDY4B PEX2 SENP7 DDX53 ZSCAN30 SEC24C
EMC7 PGBD4 GPR146 ARNT2 ITGA2 HSD17B8 UGT2B28 OSBP SUDS3 GPSM2 ANKRD42 GNG2 CCDC110 GABRE GNAO1 BAAT BRCC3 RIOK3 MMP25 OR8H3 PSMC6 SLC37A1 FANCC GPR34 PTPRC
VCPIP1 PCDHB14 ZNF175 LEAP2 WDR35 TRUB1 NMBR TYRP1 EXOC5 PPY ADAM12 UQCRQ MVP PRRG2 PLEKHA6 CCDC91 AGR3 SRPK2 ZFP30 RFTN2 CTXN3 PARP11 ATXN3L SSMEM1 ESM1
GIMAP6 OMD SDC2 OOSP4A ALKBH1 SLIRP BRIX1 DPH6 NME9 NEDD4L ZFP69B MAGEB6 SELENOF MRPS18C MAB21L3 UFD1 RBM19 PDZD2 AKAP9 ANKRD44 CXCR2 CACNG1 DCAF12 PTPN14 CLEC3A
EIF1AD CDCA5 CUL1 LRRC66 DAXX BCAT1 MDH2 PEF1 H3-4 ERVK3-1 IFI16 PANK4 RPP21 DPEP2 EOLA2 PPIL3 PPIL2 CD2BP2 SEC14L1 TAS2R10 ETV4 FAM228B SF3B6 TMEM258 CDYL
CCN4 ADAD1 DEPTOR CSRNP3 COMMD8 COPS7A ACOT13 TDP2 EYA4 HOMER3 NUDT13 IL2RA PPP1R1C CSNK2A2IP TAS2R43 SLC25A32 USP17L13 ZNG1C TRIQK OR1A1 GRK5 CCNB3 GBA3 SCRN3 CIRSR
EIPR1 ADAT2 CC2D2A FKBP7 GGCT MPV17 OR4A5 CFI MND1 SAMD5 MS4A4E RAB9B MRPL48 UMAD1 TSBP1 SPRED1 TMEM151B FRS3 LANCL2 COG4 BUB1B-PAK6 ANTXRL ZNF776 OR1S2 ZFP14
NICN1 GATA6 ANGPT2 SPINT4 OR4N2 PHAX GARNL3 MORN1 ARHGEF10L OR56B2 FN1 ACSL5 TLR6 RPL41 HHAT KRTAP19-1 ROPN1L HFM1 USP17L10 SULF1 PPP1R15B PRPS1L1 POLR1B CNOT2 IP6K1
ZNF213 MFSD1 RRAGC RO60 OR6C2 FUT8 SOCS5 SLCO6A1 ARHGDIB IFNW1 PET100 FAM177B GALNT3 KLC3 DDX10 WDR82 SLC35B1 RPL27 EPCIP COL28A1 ANGPTL6 SDAD1 ECRG4 ZNF837 MICOS10
ATP7A PGK1 DYTN PAPOLG PLPPR4 SMOC1 SPACDR ZNF514 ZNF2 ALDOB ISG20 TMPRSS11B CDH17 SPINK9 FAM221A SKP1 H2BC5 ADCY8 ZNF268 ZMYM6 STYK1 C8B DCAF4L2 GULP1 RUBCNL
ENO4 CHIT1 PARD3 BOD1L1 PLEKHG7 NFYC UBE2B DCTN5 PALB2 IKBKB CENATAC OR56A5 CAMK2A PDE4C KRTAP1-3 NT5DC1 SULT1C4 RFPL3 COMMD4 ARFGEF3 ETNK1 COPG1 SLC35F5 HASPIN PRR12
CETN1 BRINP3 GPC5 FILIP1 KRTAP21-1 TXNL4B CYB561A3 ACTA2 DNAJC14 SLC9A8 SBNO1 BTN2A2 ENTREP1 TRAPPC4 RPS25 AFF1 ZFAND6 IL37 OR5H14 RNF123 TRIB2 WRAP53 CLEC12A METTL23 WBP2
ZDHHC7 SAXO1 RRAGA KNOP1 TMED3 KRTAP20-4 GIMD1 NLRP4 S100A13 DEPDC4 GPAM POU2AF2 QNG1 NPS APBB2 NDUFA2 PRLR RNF43 UBA6 PSEN2 WASHC1 ITGB1BP2 DYRK1A SCNN1G ADGRF3
TBX5 HEATR5B GPATCH11 RPL7L1 CSNK1G1 SLC35H1 NYAP2 CYYR1 SCAMP1 CCDC190 EIF4A1 LDLRAD2 NTS TP53 CTSO CCNJ BRINP1 LCE3B KYNU ADAM23 FYRD1 PNPLA7 OR4F3 UBLCP1 ANKRD30B
PPWD1 PLCB1 LTA4H GKAP1 CARD16 RAB14 ZBTB12 SPATA17 KRT31 PPA2 ZDHHC2 LAMTOR3 TBP PCBP4 PLEKHA8 OR1J1 OR12D2 OR5K3 MTIF3 PSMD7 KRABD2 DXO AOX1 TAS1R1 GMNN
STRN DEUP1 FOXN2 MYBL1 STX5 ARL14EPL POPDC2 CEBPZOS CDC45 EID3 MAT2B CCDC200 UBAC2 CCDC28A DMAC1 NCAPH MYCBP2 OR6C68 SNRPA CRYBB3 GIGYF2 CR2 OR6K6 PCDH17 EIF4B
POLN HAUS3 LIN28B OR1B1 PCDHA6 PSEN1 IQGAP3 EYS BCLAF1 AMY1B CDCA8 PAICS CNNM3 CCT6A PSPH HABP2 LRRC2 SLFN12 SEMA3A SHOX2 PPIH DYNC2H1 C3AR1 WDR5 BCAR1
CAMK1 HIVEP3 ALG8 MOB1B TM4SF20 PCNP TAS2R16 METAP1 PLPPR2 FAM149B1 SERPINA2 WTAP POLR1E BPIFA2 TAF9B OR10W1 ADAMTSL3 HYKK EPHA5 ZNF358 TRNT1 SPRR2F LYN POLR1A ZNF672
GPR108 MARCHF4 RPS14 PLEKHS1 NME1-NME2 AZGP1 KRTCAP2 TRIM46 TMUB2 PLAC9 PNMA6E ATL1 ITGAV ZNF322 MYCBP TEAD1 ERC1 LMOD3 CLVS1 HBP1 OSR2 PSMA5 GARIN1B VRTN ABCD4
REXO2 EIF3D NAXE TRAPPC3L HSD17B6 MITF HKDC1 POLR1D AGPAT4 HAO1 AARSD1 KRTAP20-1 MT1A FKBP1A TAF9 EXPH5 AK6 ITGB5 ZGRF1 MED28 SLC35E1 MPZL2 URM1 NDUFC1 OR4C15
CXCL2 GJE1 IGLL5 EIF3I WNT8B DRC11L OR4C16 SP8 CEACAM21 FOXRED1 SRPRA TRAPPC14 PTAR1 XPC LSM3 CHST11 KRTAP3-2 XRCC1 AQP4 OR8U3 MAST4 MRPL13 MTBP ARMCX1 S100A8
HOXA1 BLM NBEAL2 OR10G4 ACACB RETREG1 LARP7 CRY1 RPS6KB2 OR52I1 IFRD1 ATXN1L QRFP BCL2L15 SLC71A1 ZSCAN20 ACTN1 SCARA3 KLHDC10 MTERF4 MIER1 DNAI4 CDC20 DDI2 ZNF417
ACOT6 FBXO28 LPIN1 YWHAB SEPTIN2 VSIG10L TIPE2 TNFAIP8L2-SCNM1 SLC23A1 S100B DDX28 CCDC30 ADAM29 PHOX2B ZNF679 REXO4 SARS2 TBC1D19 FAM120AOS DENR ACTBL2 SMIM12 PDHA2 LSM2 LCE3C
LCOR C1QTNF1 PDE8A MORC3 IL25 KCNK15 PLEKHO1 OR56A4 SPRY3 PTBP2 SALL4 ZNF597 C4BPA MMP19 SLX4IP MDFIC2 OR2AK2 WDR44 RUBCN SEC61A1 CD53 DMRT1 XAGE1A ADORA1 FBXL13
PSMD11 TTC39C FAM43A MTR PCDH20 UNC13B SPINK13 ZNF501 SLC16A1 POTEB TUBG1 KRT38 RRAD PROK2 PLA2G10 OR2L3 FBXO33 GNAT3 CENPW KRT85 NGRN RBMY1D PRR3 OR10T2 KRTAP9-3
MKKS HSPB8 IFNA8 ARSJ MRPL24 NOL8 LTBP3 HIGD2B BBS4 RIC3 ZNF121 BACC1 SDR42E1 IFNA1 ASB7 DNAJC13 PRR23D2 RBM46 PRMT6 FAM174A ICA1L SLC19A2 CARD14 CDK7 PRELID1
RAB24 CYP7A1 SLC26A8 ARHGEF7 SMIM8 HORMAD1 RFNG ORC5 DCAF11 GSKIP ATG2B ATXN7L3B OR4N4 OR4N4C FAM163A SPTAN1 IFNB1 VWA2 CISD1 DHX33 HOXA10 HOXA10-HOXA9 AGO3 ADAM21 SYNJ2BP
SYNJ2BP-COX16 USP5 SLPI CLVS2 UEVLD MISFA NME7 BLZF1 MARK2 OPN3 ZNF280A ZNF512 MRPL18 TCP1 PCDHGB2 PLG SLC25A18 KRTAP3-1 MBL2 ADH7 MSR1 PARP15 THUMPD2 RPS6KC1 RAB41
OR52K2 BOLA3 ATG7 DDIAS DIP2A MGP ZNF770 BABAM1 TTC39A CDK5 GRPEL1 RCOR3 CCDC170 SLC33A1 AMY1A GSTA4 TTC4 RTL8A CCDC85A NFKB1 SPRING1 LUZP2 CASP2 OR6K2 SLC15A3
VAV1 OSBPL8 RAB17 PRSS58 MRPL37 MYCN FBXL19 PF4V1 CLEC7A C1QB ADAP2 TEFM NSUN3 INO80B ZNHIT1 MKRN3 TIGD1 EIF4E2 SUPT7L UBP1 RABGEF1 YEATS4 GTF2H2 PCDHA8 CLEC3B
HSP90B1 ZCRB1 FBXO3 OR2A25 KLHL34 SNX7 ERMARD MTX3 THBS4 EYA3 PDAP1 ALG10B CHRM5 ARIH2 TNFAIP1 IFT20 SHROOM3 FTHL17 CHST7 TIMM10 SNRPA1 THAP10 TAF1L BAZ1B ZNF407
ZNF787 CNPY2 IFNA13 DHPS GTF2A2 RNF40 PNPLA4 CCT8 NHLRC1 PRH2 EXOSC4 TIGAR PLCXD1 ARHGEF9 PNISR USP21 OR8B12 ACTR3C LRRC61 CCDC88C EXTL2 SLC30A7 HIKESHI PLPPR3 ZNF593OS
TRAIP TM9SF3 LRIT2 GPR65 CEP95 PRB4 RBL1 GLTPD2 SLC33A2 TNPO3 PFKM ZC3H18 PAIP2 SLC1A3 HOXD3 ADAM9 TM2D2 YAP1 TDO2 ARMCX3 MUC7 ACSL4 ZNF561 ARHGAP24 LYRM7
PAXX RALA RHOBTB2 LMO2 UBE2J1 GJA5 ACAD10 C6orf89 HTN3 CPNE4 USPL1 CST11 DUXB CPHXL SMR3A USP40 TRPC6 PCDHB12 ACTR1B GAR1 RTL5 PEX26 KRT36 BSN ZNF202
JMY DMGDH CBLN2 CBX8 ST3GAL5 DZIP3 CIP2A SPDYE8 RGS9BP SULT1A1 TBC1D5 TMEM147 STIMATE STIMATE-MUSTN1 RPL22L1 IFT54 HPGD SIRPD RGL2 ZNF782 FRS2 HYLS1 ZNF593 OMA1 DNAAF3
CWC22 UGT1A1 TBC1D16 SH3BGRL2 OR4D10 UBOX5 CPEB4 ZNF414 MRPL10 LRRC46 GOLGA2 SPATA31A3 ERP27 INTS1 TRIM16 TAF1C SLC44A1 ING4 HSD17B11 DCTN3 PHLDA2 PLAT EBI3 ZMYND15 MTG2
TMED9 ZNF326 FXYD3 CPNE1 ZBTB43 MAST2 YME1L1 POC5 THAP7 SF3A3 PMM1 APBB3 SLC35A4 CDC37L1 TIPARP DDX20 LCA5L SLC34A2 SSU72L5 ZNF878 CCDC32 TPTE2 ZNF544 N4BP2L2 PFN2
ITFG1 ALCAM TNFRSF10B ELMOD1 PGLYRP3 MGST1 CYGB IL36A ITGBL1 TFB1M PYROXD1 VPS26B SVOPL FAM153A ZRANB2 FOXJ1 SLC44A3 TNFAIP3 GPR137 NUTM1 TBC1D13 MARCHF6 REDIC1 STK31 GJA10
CCDC77 KDM5A GATD3 CAPN10 HCN3 RRP15 RPRD1A DHX34 PCDHA4 HCAR3 RTF2 TMEM131 NELL2 ZNF256 FSD2 ARHGEF3 PGAP1 ZNF578 NCBP1 RCC1L CDY1 MTA2 TMEM234 CENPVL1 OR10J5
RCL1 OR4S2 ULK4 TERB2 GSTZ1 POMT2 ATF6B PSRC1 CLPSL1 ZBTB25 ACLY ODAD4 TNRC6B KDM3B VIT VMA21 CD207 OR52J3 ZNF780A SLC26A11 FBXO38 SRSF1 NOAZFP CLIC1 ZNF112
USF1 RTL6 ISLR2 GEMIN6 SRSF7 GALNT14 MCL1 PDCL ASXL1 ULBP1 CEP44 LTA RTN4 CDADC1 FAAH2 PMPCA ENTR1 APPBP2 SLC13A2 NELL1 TANGO2 PLA2G4A PDE12 DCUN1D5 HLF
GHR UVSSA OR6C3 FBXO36 PRPH2 RHPN1 PATJ EPCAM BRK1 HELQ SRRM2 KRT84 CNOT10 FGF7 MRPL33 HOXB4 PINLYP HSD3B2 PPFIA2 ARID2 RPS15A BYSL MED20 ZNF581 ZNF580
BAG3 OR10H4 LTBP4 ICAM1 NUDT17 ZNF136 TMEM253 HAO2 SELENOK AP1AR ZNF562 ZNF316 CCDC85B MKI67 LUC7L2 IL17RD FAM187B ZNF513 MAX RTCA IRF5 ZNF229 NXF3 CHCHD4 TMEM43
CDH9 RPF1 AQP9 TCP11L2 AP4E1 RERE ODAD3 TIRAP KBTBD8 FAM171B UBAC1 KRT78 BBLN PAPSS1 CCL3 CDCA7 ZNF615 RGS7 GABRA4 PIK3R4 GABARAPL1 PCDHB6 VTI1A ZDHHC6 KDM4D
CWC15 XK SNRPC C2CD4A OR5AC2 UROS ARMCX5 SNW1 ADRA2A CXADR SCFD2 ZFYVE27 ZCCHC7 KAT2B ANKRD1 FAM110A SLC16A10 FADS2 INTS6L ADAMDEC1 RAPGEF5 CSDE1 SGK3 TUT1 NDFIP2
TECTB OTUD5 TARS1 TBC1D17 HGD DLG1 CCDC117 MRPS23 ZNF83 OR10S1 CHPF FGF17 CHRDL1 ICE2 FAM47B FOXJ3 SLCO1B3 ZEB1 SSU72L3 TAF11L11 BNIP2 BNIP3 CRISPLD2 NINJ1 OR2AJ1
CEP131 ZBED11 DPM3 YTHDF3 SF3B5 MIS18A HPCA CYLD H1-6 TACR3 PPTC7 KAZALD1 ZNF48 KLHDC7B CYP1B1 G0S2 INPP4A DNMBP DHX40 NOLC1 CRX DOK6 S100Z AFF3 GLCCI1
TTLL13 RPL13A DACT1 PPP4R4 IRF9 TCOF1 DDR2 G6PC3 PROCA1 LYSMD1 DHX15 HSPA13 MFGE8 GCC1 ZNF57 TLR1 OR51B2 KIF7 SNRPD2 PON2 EPGN SEMA4B SERPINE1 TRAPPC2L OR5D18
WDR36 IQSEC1 GJC3 FBLN5 ADGRD1 TRIP12 ZNF836 SRP9 UNC50 COA5 KIRREL2 FGF20 KRABD1 ARHGAP10 TSLIG1 RBBP4 ARHGAP11B ARHGAP11A-SCG5 HERC3 DNM3 STRC SEC22A ASPHD1 PDHX HOXB7
ADAMTSL1 GPR132 EPHB3 NCOR1 RSPH1 CNTNAP4 CAVIN1 TXLNB CDK17 CDK5RAP1 TAF13 CTDNEP1 COX4I1 ZNF599 FUCA2 DEPDC7 NWD1 RAD9A NOSTRIN PRAMEF14 TMEM198 IARS2 ABCG1 POMC LRRC3B
ITPRID1 RORA MYL12B PLCL1 MBD6 STAG2 MMP7 GPAT3 KRTAP7-1 ORM2 RNF20 SLC29A3 EXT2 ESPL1 RSPH14 RAB36 CUZD1 UQCRFS1 SSU72L6 ECHDC1 ATXN2L VMA22 GDPD2 SMIM10 ARHGEF10
EMC4 LEPROTL1 MAEA LRRC75A KTN1 ITGB3BP DCAF7 FOXR1 FGF16 IL17F FMR1 PPP1R37 BOLA2B ZCCHC9 POLR3C RNF115 NGDN SMAP2 GALNTL6 MAB21L2 FBXW9 FOXO1 VXN TBCA RFK
TRERF1 PON3 PSMG3 HSD17B3 GYPE RGS18 TMEM203 PRDX2 RNF128 PLAAT2 SYDE1 HTN1 NMUR1 GDF9 ST3GAL6 OR2L13 SPON1 NCKAP1 KEL MSMO1 ITPRIP ADAT3 SCAMP4 OR10Q1 B4GALT3
NKX2-2 ZNF775 KRT5 THRSP CNOT3 GPX1 PPP1R35 RIT2 ATP2A2 SLC10A1 CYP4V2 CLEC4D RNF17 TTC1 GPKOW CAMK1D MOB2 SSX7 CCNE1 SLC61A1 PRDM15 NOX5 SKAP1 OSBPL11 EGLN3
SECISBP2L HPGDS PRPF4 CDC26 SLC17A1 RNASE10 LIX1L HNRNPA1L3 TMEM233 EFCAB5 TIPRL MS4A6E COA6 BANF1 NOM1 JAGN1 DEFB136 UCHL1 PRPSAP2 SSX4B CCNL2 CCNDBP1 RFPL4B TNRC6C CCR9
DNAJC25 DNAJC25-GNG10 OR5W2 PDCD2 ASB6 PLEKHM3 GGA1 AFTPH HBE1 OR51B5 HBG2 GSTA5 CDY2A DCTN2 CHERP MTERF2 PCDHB9 FKBP3 EXOC1 CFAP95 CFHR3 CTXN2 PPP4C SHOC1 TMEM245
ZNF606-AS1 TRIM22 SHANK3 ZNF660 DDHD1 SHOC2 COX7A1 PRR15L E2F4 CWF19L1 IFNA6 KAT7 UBL4A POLR2K KDM4F PSMB7 ORM1 COG3 BPY2C ADNP NOL3 TSKU CD46 DCAF8L2 NRK
HMGN1 IZUMO2 ZNF460 DSC3 ERCC4 AGO1 TSC22D2 IL20RA DEK FGF10 GPR50 SMARCD1 PALS1 TXLNA LPXN USP28 SMIM15 SLC5A4 MREG TRMT13 NKAPL MSH4 TMEM230 OR4A47 PSMD1
LPIN3 RBSN SLC7A6OS PRMT7 ATP6V1G3 HADHA HEYL LPL MYADML2 SPATA31A1 TESK1 SPATA31A7 SPATA31A5 IGHMBP2 MRPL21 MX1 TRIM39 YIPF4 CD33 ARHGEF26 TCF23 CD79B CD163 RAB43 CPSF7
SDHAF2 DECR2 BICD2 RBP3 TMED5 CCDC18 WDR24 RGPD1 CEACAM20 CSAD ZNF740 NEBL SPATA24 TRAPPC10 CSPP1 ZFP92 TAFA4 MANBA RDH5 AVPR1A STYXL1 OGDH CNOT4 MAP3K5 DDX49
OLAH CCND2 MED30 FMOD RBM22 GAL3ST1 RBMXL3 ACOT8 ZSWIM3 TRIP4 OR10A6 OR2T5 GBE1 WSCD1 SYF2 TAS2R19 COBLL1 MAP4K4 COMMD1 GSPT2 ATF7IP2 MRPL58 XG FASTK HPS3
ZFYVE26 MAGEC1 TCF15 OR1L1 NIPAL3 AKIRIN1 TBC1D12 RPL31 CPE UBTFL1 PAPOLA MS4A3 ABCD2 PRR20G CFAP36 TBATA SNAI1 PARP8 AGTR2 ARHGAP29 SUMF2 SMIM18 AMBN PRR7 ZFAND2B
HOXC5 ZBED8L NPY2R GEMIN5 ZC3H8 CLDND2 ZNF875 ZFPL1 BMP3 ABHD17A FKBP15 SLC31A1 PMVK NELFE AKAP5 TAS2R40 FBXL4 RALGAPB H2AJ CD1C SAMD13 TUBAL3 PCDHB5 OGT STK17A
ZNF304 OR8D4 CDX1 TMEM47 CLDND1 TMEM69 GPBP1L1 FCRL5 RAB5A EFHB ARHGAP19 ATE1 YIF1B SIPA1L3 PITPNM2 GORAB APEX2 MRPL51 NCAPD2 WASHC3 FABP2 GADD45GIP1 TCEAL7 FGFBP1 OR7A10
ALDH1L1 OR6S1 SPHK2 TMEM247 GPR87 IL1RAP FCSK PTPRK WDR1 FBXO9 SLC17A6 PPEF1 MKRN2 KIF14 N4BP2 CRYGC CAMSAP2 TRIM26 RNF180 SLC25A48 CCDC125 JADE2 KDM4C CLEC1B AKR1B10
CLEC4C PABPC5 RIOK2 FAM91A1 HEPHL1 RNASE7 SACK1G CCDC171 GLUL CMTM1 GRWD1 ATG16L1 STPG1 NPPA COL6A5 PRIM2 SATB1 ATG10 CXXC1 TTC13 ARV1 CYSTM1 ZNF215 LDHA SREBF1
RHBDF2 AIRIM KRT3 FOXL1 OR4C12 ROBO4 TSG101 RAB30 MYL4 RBM39 HEY1 TGFBR1 SIKE1 DNAJC5 MMS19 UBTD1 ZC3H12B ZC4H2 GAPVD1 RAG1 H2AB1 H2AB2 SUPT20HL2 PEX11A WDR93
GPC2 STAG3 OR2AP1 BLOC1S4 ANAPC15 ADM AKT2 SLC8A3 SLC10A2 DHX36 H3C13 HEG1 ZBTB6 ENO3 POLL PCDHA9 RCOR2 ARF4 OR2T10 RHOT2 GUCY2F XPO6 TBC1D7 CHTOP CYBC1
INPP5B HDGFL1 ING1 TUBGCP6 MTHFD2L OSER1 TRIM5 OR56A3 TRH ARF6 LTO1 CCDC59 METTL25 CAPRIN1 SLC5A8 FAM3A ARHGAP42 SF3B3 PRKCSH NSUN5 JMJD6 MAPKAPK5 TRAK1 DNAJC18 HEPH
FAM32A PCDHGB3 SGSH MRPL30 HSPBP1 ZNF706 IGFL2 COX7C NLRP11 PPP2R5E RFC4 LDB2 TMEM208 LYPLA1 MRPL17 CENPK SPG7 MYH11 CST9L NEUROD1 DUT ZSCAN29 MTERF1 TRIM62 MYO10
LDHD TIAM2 IRAK4 PUS7L NLRP1 KRTAP4-3 ELOB ZSWIM8 TACC2 SRD5A2 TMEM232 CMTM7 HS3ST4 PDZD11 CEP135 HTR5A GFM2 NSA2 NAT10 CSNK1G2 TRA2B OPTC SLC7A13 TMEM202 ALYREF
CEP83 MYOZ1 ADPRM COQ10B USP17L30 USP17L21 USP17L28 USP17L22 USP17L23 USP17L20 USP17L5 USP17L29 USP17L26 USP17L27 USP17L24 USP17L25 USP17L19 USP17L17 USP17L15 USP17L12 USP17L11 USP17L18 RMND1 DCPH1 FEZF2
GDAP1L1 SLC25A47 COLEC12 REP15 MPV17L2 KCTD6 GIN1 IPO13 BZW1 SLC25A17 TRA2A ABCC1 LCE4A PHRF1 MICAL2 HLA-B CHD1L GHRL S100A4 S100A3 RASA2 MYL1 MACROH2A2 KRT81 MEIS2
BBS10 ZNF841 ZNF432 SLAMF9 SLC1A1 AGA-DT CFAP47 PPP1CB ASXL2 CPT2 ATP6V0E2 MUSK VNN1 COQ4 TRUB2 RANBP1 HGS TREML4 PDGFRB LHX8 OR5H2 SUGP2 AJUBA BLTP2 POMGNT1
IFIT3 KTI12 TIGD6 KRT40 SLC24A5 MGLL SRR ATF4 KCMF1 CLIC2 TTLL2 GBA2 LRRC53 IL36R DLL1 DYDC2 RIOX2 TMEM50A GPHB5 SEMA3E RARRES1 HEATR1 SRSF5 PHKG2 KLRG1
PRSS50 H2BC3 XCL1 LACTB ZER1 SNX15 DDX11 TREML2 ZC2HC1B SH2D1B NAGLU ATP2B4 DPP10 KCNAB2 TIMP1 MROH7 IL13RA1 HERPUD1 CHAF1A RBBP5 MSN CYP4Z1 ZNF511 TAF7 SELPLG
OR2M4 CCR7 SPRR4 MRPS21 CSE1L OR8D1 GPR3 CBR3 REG3A HS6ST3 DMD LOC105378220 SLC49A4 CNRIP1 DDX55 RHOJ PODN SORCS1 KCNRG NECTIN4 JAK3 TMC8 OR6C75 TRMT10A MTTP
MDM4 NEXN SUMO4 ZNF688 FGFR4 ZNF805 OR52E4 HLA-DQB2 PBRM1 ISCA1 UBA52 LRRC31 IVNS1ABP SOX3 TAS2R46 LAMA2 NIFK PGM1 DYNLL2 LCE6A DMWD TDRKH MAGEB17 RABL2A VPS36
NOXRED1 TRPC5OS BORCS5 GPR15 TMA16 ARK2N CALHM1 SPRR1B MINDY1 PRUNE1 SKA2 COL4A6 NCSTN COPA FNBP1L ZNF426 HNRNPF SLC25A31 ZNF654 YARS2 USP25 TSSC4 SPAG8 HIRIP3 OR7D4
PUM2 CREB5 PQBP1 NFX1 FXYD6-FXYD2 PANK3 SMURF2 WDR45B ZMYND11 NDUFA12 PMFBP1 ITGB1BP1 CPSF3 MMP26 ZNF548 PARP4 CAV3 GPR55 EIF3G GLOD5 CAMK2D SFXN3 CYP1A1 SKIL CYBRD1
MTDH UGT2B10 RPIA EIF2AK3 TIMM50 NRGN BCAP29 CDK20 DFFA PEX14 CYP3A43 DLX4 PEX3 PRP4K PIWIL2 SMUG1 POU2F1 MBD3L2B SULT1C3 GPR180 OR4A16 SLC51A ZNF41 TXK STXBP2
OR4Q3 SESN3 PPM1G CAAP1 NOX4 MIDEAS CLDN8 RBM14-RBM4 DEFB125 FANCD2OS CAPN13 DUSP6 SPMIP7 SF3B1 ADRB2 RIC1 HSD17B13 RB1CC1 OR7G1 CFHR2 MTHFSD NKX2-3 PPEF2 SNF8

Gene set: ELK1::HOXA1
Link: https://jaspar.elixir.no/matrix/MA1931.1
